PI3K-IN-2
Homo sapiens, Probes & Drugs

Targets (7):
- PIK3CB (phosphatidylinositol-4,5-bisphosphate 3-kinase catalytic subunit beta): biochemical pActivity 8.56
- PIK3CD (phosphatidylinositol-4,5-bisphosphate 3-kinase catalytic subunit delta): biochemical pActivity 8.07; cellular pActivity 7.85
- SPHK1 (sphingosine kinase 1): biochemical pActivity 4.54
- MTOR (mechanistic target of rapamycin kinase): biochemical pActivity 4.38
- PIK3CA (phosphatidylinositol-4,5-bisphosphate 3-kinase catalytic subunit alpha): biochemical pActivity 7.89
- KCNH2 (potassium voltage-gated channel subfamily H member 2): biochemical pActivity 4.35
- PIK3CG (phosphatidylinositol-4,5-bisphosphate 3-kinase catalytic subunit gamma): biochemical pActivity 6.72; cellular pActivity 5.82
